NPPA (Homo sapiens): relations recorded in MSigDB transcription factor motif sets

NPPA has its expression controlled by HNF1A; IL10; LEF1; MAZ; MEIS1; NKX2-1; PTF1A; REPIN1; SPZ1; SRF; TCF3; TCF4; TFAP4; TGIF1.